Relations of Homo sapiens HSPA7 in curated interaction databases, through Pathway Commons (part 1 of 2)

HSPA7 interacts with AAAS (BioGRID) [PMID 32687490]; AAK1 (BioGRID) [PMID 32687490]; AAMDC (BioGRID) [PMID 32687490]; AAR2 (BioGRID) [PMID 28515276]; AARS1 (BioGRID) [PMID 32687490]; AARSD1 (BioGRID) [PMID 32687490]; AATK (BioGRID) [PMID 35384245]; ABCF1 (BioGRID) [PMID 32687490]; ABI1 (IntAct/BioGRID) [PMID 31980649]; ABI2 (BioGRID) [PMID 33961781]; ABL2 (BioGRID) [PMID 33961781]; ABLIM1 (BioGRID) [PMID 32687490]; ABRAXAS2 (BioGRID) [PMID 32687490]; ACACA (BioGRID) [PMID 32687490]; ACBD5 (BioGRID) [PMID 34079125]; ACE2 (BioGRID) [PMID 36584595]; ACIN1 (BioGRID) [PMID 32687490]; ACLY (BioGRID) [PMID 35831314]; ACO1 (BioGRID) [PMID 32687490]; ACOT7 (BioGRID) [PMID 32687490, 35831314]; ACTB (BioGRID) [PMID 35831314]; ACTC1 (BioGRID) [PMID 30890647]; ACTL6A (BioGRID) [PMID 32687490]; ACTN4 (BioGRID) [PMID 32687490, 35831314]; ACTR1A (BioGRID) [PMID 32687490].
HSPA7 interacts with ADAMTS17 (BioGRID) [PMID 33961781]; ADAR (BioGRID) [PMID 32687490]; ADISSP (BioGRID) [PMID 32687490]; ADRB2 (BioGRID) [PMID 23798571]; ADRM1 (BioGRID) [PMID 27114451, 32687490, 35831314]; ADSS2 (BioGRID) [PMID 27684187, 32687490]; AFG2B (BioGRID) [PMID 28514442, 33961781]; AGFG1 (BioGRID) [PMID 33961781]; AGO2 (BioGRID) [PMID 35831314]; AGO4 (BioGRID) [PMID 19167051]; AGPS (BioGRID) [PMID 32687490]; AGR2 (BioGRID) [PMID 30575818]; AHCY (BioGRID) [PMID 32687490]; AHNAK (BioGRID) [PMID 32687490, 35831314]; AHNAK2 (BioGRID) [PMID 32687490]; AHSA1 (BioGRID) [PMID 26693507]; AIFM1 (BioGRID) [PMID 11533664, 12930708, 29568061]; AIMP1 (BioGRID) [PMID 35831314]; AIMP2 (BioGRID) [PMID 31792442, 35546148]; AIRE (BioGRID) [PMID 23443559]; AK6 (BioGRID) [PMID 32687490]; AKAP1 (BioGRID) [PMID 34079125]; AKT1 (BioGRID) [PMID 31980649]; AKT1S1 (BioGRID) [PMID 33961781]; AKTIP (BioGRID) [PMID 27512140].
HSPA7 interacts with ALCAM (BioGRID) [PMID 32687490]; ALDH16A1 (BioGRID) [PMID 32687490]; ALDH1B1 (BioGRID) [PMID 35831314]; ALDH3B1 (BioGRID) [PMID 33961781]; ALDOA (BioGRID) [PMID 32687490]; ALDOC (BioGRID) [PMID 22863883]; ALK (BioGRID) [PMID 35384245]; ALKBH3 (BioGRID) [PMID 33961781]; AMBRA1 (BioGRID) [PMID 37689310]; AMOT (BioGRID) [PMID 33961781]; ANAPC2 (BioGRID) [PMID 34079125]; ANKDD1A (BioGRID) [PMID 33961781]; ANKHD1 (BioGRID) [PMID 33961781]; ANKK1 (BioGRID) [PMID 33961781]; ANKRD13A (BioGRID) [PMID 32687490]; ANKRD17 (BioGRID) [PMID 32687490, 33961781]; ANKRD28 (BioGRID) [PMID 33961781]; ANKRD44 (BioGRID) [PMID 33961781]; ANKRD55 (BioGRID) [PMID 31620119]; ANLN (BioGRID) [PMID 31586073]; ANO7 (BioGRID) [PMID 32176628]; ANXA1 (BioGRID) [PMID 32687490]; ANXA2 (BioGRID) [PMID 32687490]; ANXA4 (BioGRID) [PMID 32687490]; ANXA6 (BioGRID) [PMID 32687490].
HSPA7 interacts with AP1G1 (BioGRID) [PMID 32687490]; AP2M1 (BioGRID) [PMID 19380743, 24189400, 32687490]; AP3S1 (BioGRID) [PMID 32687490]; AP5Z1 (BioGRID) [PMID 33961781]; APEH (BioGRID) [PMID 32687490]; APEX1 (BioGRID) [PMID 32687490]; APMAP (BioGRID) [PMID 32687490]; APOBEC3B (BioGRID) [PMID 32687490]; APOL2 (BioGRID) [PMID 32687490]; AR (BioGRID) [PMID 1540595, 20048054]; ARAF (BioGRID) [PMID 31980649]; ARF3 (BioGRID) [PMID 32687490]; ARFGAP1 (BioGRID) [PMID 32687490]; ARFGAP2 (BioGRID) [PMID 33961781]; ARFGAP3 (BioGRID) [PMID 33961781]; ARFIP1 (BioGRID) [PMID 33961781]; ARFIP2 (BioGRID) [PMID 33961781]; ARHGAP1 (BioGRID) [PMID 32687490, 35831314]; ARHGAP18 (BioGRID) [PMID 35271311]; ARHGAP24 (BioGRID) [PMID 36168627]; ARHGAP35 (BioGRID) [PMID 33961781]; ARIH1 (BioGRID) [PMID 32687490]; ARIH2 (BioGRID) [PMID 31253590]; ARK2N (BioGRID) [PMID 33961781]; ARL2 (BioGRID) [PMID 32687490].
HSPA7 interacts with ARL3 (BioGRID) [PMID 32687490]; ARMC1 (BioGRID) [PMID 33957083, 33961781]; ARMC5 (BioGRID) [PMID 35687106]; ARNT (BioGRID) [PMID 27684187, 33961781]; ARPC1B (BioGRID) [PMID 36380368]; ARPIN (BioGRID) [PMID 32687490]; ARRB1 (IntAct/BioGRID) [PMID 17620599]; ARRB2 (BioGRID) [PMID 17620599]; ASAP1 (BioGRID) [PMID 32687490]; ASAP3 (BioGRID) [PMID 28514442, 33961781]; ASB10 (BioGRID) [PMID 23901248, 24337577]; ASB16 (BioGRID) [PMID 24337577]; ASH2L (BioGRID) [PMID 31076518]; ASNS (BioGRID) [PMID 32687490]; ASXL1 (BioGRID) [PMID 36180891]; ASXL2 (BioGRID) [PMID 36180891]; ASXL3 (BioGRID) [PMID 36180891]; ATAD1 (BioGRID) [PMID 32687490]; ATAD3A (BioGRID) [PMID 32687490]; ATF1 (BioGRID) [PMID 29884807]; ATG3 (BioGRID) [PMID 33961781]; ATL2 (BioGRID) [PMID 32687490]; ATP1A1 (BioGRID) [PMID 32687490, 35681168]; ATP2A2 (BioGRID) [PMID 32687490]; ATP5F1A (BioGRID) [PMID 22939629, 35831314].
HSPA7 interacts with ATP5PD (BioGRID) [PMID 32687490]; ATP6V1E1 (BioGRID) [PMID 32687490]; ATXN1 (BioGRID) [PMID 16713569, 25959826]; ATXN10 (BioGRID) [PMID 22863883]; ATXN2 (BioGRID) [PMID 35831314]; ATXN3 (BioGRID) [PMID 29111377, 32687490]; AUP1 (BioGRID) [PMID 32687490]; AURKA (BioGRID) [PMID 23443559]; AURKB (BioGRID) [PMID 23443559, 31586073, 36736316]; AXL (BioGRID) [PMID 23629654, 31980649, 35384245]; AZGP1 (BioGRID) [PMID 32687490]; BAD (BioGRID) [PMID 31980649]; BAG1 (BioGRID) [PMID 14517289, 34428256]; BAG2 (BioGRID) [PMID 28042827, 30021884, 32687490, 33961781]; BAG3 (BioGRID) [PMID 10980614, 11527400, 23824909, 26496610, 30559338, 32687490 and 3 more]; BAG4 (BioGRID) [PMID 25036637, 32296183, 34133714]; BAG5 (BioGRID) [PMID 32850835, 33957083]; BAG6 (BioGRID) [PMID 11230127]; BAIAP2 (BioGRID) [PMID 32687490]; BAIAP2L1 (BioGRID) [PMID 32687490]; BANF1 (BioGRID) [PMID 19759913]; BAP1 (BioGRID) [PMID 20805357, 35446349]; BAX (BioGRID) [PMID 32687490]; BCAP31 (BioGRID) [PMID 34079125]; BCAS2 (BioGRID) [PMID 32687490].
HSPA7 interacts with BCCIP (BioGRID) [PMID 32687490]; BCL2 (BioGRID) [PMID 10354271]; BCL9 (BioGRID) [PMID 31073027]; BCORL1 (BioGRID) [PMID 33961781]; BECN1 (BioGRID) [PMID 23569248]; BET1 (BioGRID) [PMID 29568061]; BMI1 (BioGRID) [PMID 24457600]; BMS1 (BioGRID) [PMID 32687490]; BMX (BioGRID) [PMID 31980649]; BNIP2 (BioGRID) [PMID 23414517]; BOP1 (BioGRID) [PMID 32687490]; BORCS6 (BioGRID) [PMID 34079125]; BPNT1 (BioGRID) [PMID 32687490]; BRAF (BioGRID) [PMID 17979178, 27684187, 31980649]; BRAP (BioGRID) [PMID 32687490]; BRCC3 (BioGRID) [PMID 32687490]; BRD4 (BioGRID) [PMID 31239290, 33961781]; BRD7 (BioGRID) [PMID 30940648]; BSDC1 (BioGRID) [PMID 33961781]; BTF3 (BioGRID) [PMID 32687490, 33644029]; BTRC (BioGRID) [PMID 36199071]; BUB1B (BioGRID) [PMID 33961781]; C11orf58 (BioGRID) [PMID 32687490]; C15orf39 (BioGRID) [PMID 33961781]; C17orf49 (BioGRID) [PMID 20850016].
HSPA7 interacts with C1orf198 (BioGRID) [PMID 33961781]; C1orf52 (BioGRID) [PMID 33961781]; C3orf38 (BioGRID) [PMID 33961781]; C9orf40 (BioGRID) [PMID 33961781]; CADM1 (BioGRID) [PMID 32687490]; CALCOCO2 (BioGRID) [PMID 33545068]; CAND1 (IntAct/BioGRID) [PMID 21145461]; CAP1 (BioGRID) [PMID 35831314]; CAPN1 (BioGRID) [PMID 32687490]; CAPN2 (BioGRID) [PMID 32687490]; CAPZA1 (BioGRID) [PMID 32687490]; CAPZB (BioGRID) [PMID 32687490, 35271311]; CARHSP1 (BioGRID) [PMID 22939629]; CARS1 (BioGRID) [PMID 35831314]; CASP14 (BioGRID) [PMID 32687490]; CAST (BioGRID) [PMID 35831314]; CAV1 (BioGRID) [PMID 32687490]; CAVIN1 (BioGRID) [PMID 32687490]; CBFB (BioGRID) [PMID 33961781]; CBL (BioGRID) [PMID 19380743]; CBX3 (BioGRID) [PMID 32687490]; CCAR2 (BioGRID) [PMID 35831314]; CCDC117 (BioGRID) [PMID 33961781]; CCDC142 (BioGRID) [PMID 33961781]; CCDC47 (BioGRID) [PMID 32687490].
HSPA7 interacts with CCDC50 (BioGRID) [PMID 32687490]; CCNF (BioGRID) [PMID 33729478]; CCNI2 (BioGRID) [PMID 26186194]; CCT2 (BioGRID) [PMID 32687490]; CCT4 (BioGRID) [PMID 32687490]; CCT5 (BioGRID) [PMID 32687490]; CCT6A (BioGRID) [PMID 32687490]; CCT7 (BioGRID) [PMID 32687490]; CCT8 (BioGRID) [PMID 35831314]; CD63 (BioGRID) [PMID 32687490]; CD96 (BioGRID) [PMID 26186194, 28514442, 33961781]; CDA (BioGRID) [PMID 32687490]; CDC20 (BioGRID) [PMID 23443559]; CDC34 (BioGRID) [PMID 29564676]; CDC37 (BioGRID) [PMID 24189400]; CDC37L1 (BioGRID) [PMID 11413142]; CDC42 (BioGRID) [PMID 32687490]; CDCA5 (BioGRID) [PMID 31010829]; CDH1 (BioGRID) [PMID 25468996]; CDK2 (BioGRID) [PMID 32687490]; CDK5RAP3 (BioGRID) [PMID 32687490]; CDK7 (BioGRID) [PMID 36042349]; CDK9 (BioGRID) [PMID 10617616, 26209609, 27684187]; CDKN1A (BioGRID) [PMID 23443559]; CDV3 (BioGRID) [PMID 32687490, 33961781].
HSPA7 interacts with CEP170 (BioGRID) [PMID 26638075]; CEP250 (BioGRID) [PMID 23443559]; CEP57 (BioGRID) [PMID 23443559]; CEP72 (BioGRID) [PMID 23443559]; CEP76 (BioGRID) [PMID 23443559]; CER1 (BioGRID) [PMID 26186194, 28514442, 33961781]; CFAP298 (BioGRID) [PMID 33961781]; CFAP36 (BioGRID) [PMID 32687490]; CFDP1 (BioGRID) [PMID 33961781]; CFL1 (BioGRID) [PMID 32687490]; CFTR (IntAct/BioGRID) [PMID 17110338, 26618866]; CHD3 (BioGRID) [PMID 28977666]; CHD4 (BioGRID) [PMID 28977666]; CHMP2B (BioGRID) [PMID 32687490]; CHMP4B (BioGRID) [PMID 31586073, 32687490]; CHMP4C (BioGRID) [PMID 31586073]; CHMP7 (BioGRID) [PMID 32687490]; CHORDC1 (BioGRID) [PMID 32687490]; CHTOP (BioGRID) [PMID 32687490]; CIC (BioGRID) [PMID 29844126]; CIT (BioGRID) [PMID 31586073]; CKAP4 (BioGRID) [PMID 34079125]; CLCC1 (BioGRID) [PMID 32687490]; CLIC4 (BioGRID) [PMID 32687490]; CLPX (BioGRID) [PMID 32687490].
HSPA7 interacts with CLTA (BioGRID) [PMID 32687490, 33957083, 35271311]; CLTB (BioGRID) [PMID 35271311]; CLTC (BioGRID) [PMID 26496610, 32687490, 33957083]; CLUAP1 (BioGRID) [PMID 29615496]; CLUH (BioGRID) [PMID 32687490]; CNN2 (BioGRID) [PMID 32687490]; CNN3 (BioGRID) [PMID 32687490, 33961781]; CNTNAP1 (BioGRID) [PMID 30792309]; CNTRL (BioGRID) [PMID 26638075]; COL1A1 (BioGRID) [PMID 32687490]; COL8A1 (BioGRID) [PMID 33961781]; COMMD10 (BioGRID) [PMID 32687490]; COMMD9 (BioGRID) [PMID 32687490]; COPB2 (BioGRID) [PMID 32687490]; COPG1 (BioGRID) [PMID 32687490]; COPS2 (BioGRID) [PMID 32687490]; COPS5 (IntAct/BioGRID) [PMID 18850735, 21145461]; COPS6 (IntAct/BioGRID) [PMID 21145461, 32687490]; CORO1B (BioGRID) [PMID 32687490]; CORO1C (BioGRID) [PMID 32687490]; CORO7 (BioGRID) [PMID 33961781]; CPS1 (BioGRID) [PMID 22939629]; CPSF7 (BioGRID) [PMID 32687490]; CREM (BioGRID) [PMID 35227662]; CRIP2 (BioGRID) [PMID 32687490].
HSPA7 interacts with CRISP3 (BioGRID) [PMID 32687490, 33961781]; CRK (BioGRID) [PMID 19380743, 31980649]; CRKL (BioGRID) [PMID 32687490]; CRY1 (BioGRID) [PMID 25756610]; CRY2 (BioGRID) [PMID 25756610]; CSDE1 (BioGRID) [PMID 32687490, 33961781]; CSF1R (BioGRID) [PMID 35384245]; CSK (IntAct/BioGRID) [PMID 31980649]; CSNK2A1 (BioGRID) [PMID 35271311]; CSNK2A2 (BioGRID) [PMID 35271311]; CSRP2 (BioGRID) [PMID 32687490]; CSTF2T (BioGRID) [PMID 33961781]; CSTPP1 (BioGRID) [PMID 32687490]; CT45A2 (BioGRID) [PMID 32687490]; CTBP1 (BioGRID) [PMID 35831314]; CTNNB1 (BioGRID) [PMID 15492215, 27684187]; CTNNBL1 (BioGRID) [PMID 32687490]; CTPS1 (BioGRID) [PMID 32687490]; CTSB (BioGRID) [PMID 32687490]; CTTN (BioGRID) [PMID 32687490]; CTTNBP2NL (BioGRID) [PMID 32687490, 33961781]; CUEDC2 (BioGRID) [PMID 33961781]; CUL1 (IntAct/BioGRID) [PMID 21145461]; CUL2 (IntAct/BioGRID) [PMID 21145461, 35831314]; CUL3 (BioGRID) [PMID 21145461, 35563538, 35831314].
HSPA7 interacts with CUL4A (IntAct/BioGRID) [PMID 12481031, 21145461]; CUL4B (IntAct/BioGRID) [PMID 21145461]; CUL5 (IntAct/BioGRID) [PMID 21145461]; CWC15 (BioGRID) [PMID 32687490]; CYLD (BioGRID) [PMID 27591049]; CYP2W1 (BioGRID) [PMID 33961781]; CYP51A1 (BioGRID) [PMID 32687490]; CZIB (BioGRID) [PMID 32687490]; DAB2 (BioGRID) [PMID 22323290]; DAG1 (BioGRID) [PMID 32687490]; DAP3 (BioGRID) [PMID 32687490]; DAPP1 (BioGRID) [PMID 21988832]; DBNL (BioGRID) [PMID 33961781]; DCAF11 (BioGRID) [PMID 37689310]; DCAF13 (BioGRID) [PMID 32687490]; DCLRE1B (BioGRID) [PMID 19411856]; DCPS (BioGRID) [PMID 32687490]; DCTN1 (BioGRID) [PMID 32687490]; DCTN2 (BioGRID) [PMID 32687490]; DCUN1D1 (IntAct/BioGRID) [PMID 21145461]; DDI2 (BioGRID) [PMID 27114451]; DDR1 (BioGRID) [PMID 35384245]; DDR2 (BioGRID) [PMID 35384245]; DDRGK1 (BioGRID) [PMID 32160526, 32807901]; DDX1 (BioGRID) [PMID 22939629].
HSPA7 interacts with DDX18 (BioGRID) [PMID 32687490]; DDX21 (BioGRID) [PMID 32687490]; DDX3X (BioGRID) [PMID 32687490, 34445801]; DDX46 (BioGRID) [PMID 32687490]; DENND2D (BioGRID) [PMID 26186194]; DENND6A (BioGRID) [PMID 34079125]; DENR (BioGRID) [PMID 32687490]; DERL1 (BioGRID) [PMID 28137758]; DET1 (BioGRID) [PMID 37689310]; DHDH (BioGRID) [PMID 33961781]; DHFR2 (BioGRID) [PMID 34079125]; DHX15 (BioGRID) [PMID 32687490, 35831314]; DHX29 (BioGRID) [PMID 32687490]; DHX9 (BioGRID) [PMID 35831314]; DIABLO (BioGRID) [PMID 32687490]; DIS3L (BioGRID) [PMID 20531386]; DLD (BioGRID) [PMID 32687490]; DLG1 (BioGRID) [PMID 32687490]; DLL3 (BioGRID) [PMID 33961781]; DNAJA1 (BioGRID) [PMID 21231916, 32687490, 33957083, 35271311]; DNAJA2 (BioGRID) [PMID 21231916, 32687490, 33957083]; DNAJA3 (BioGRID) [PMID 23698466]; DNAJA4 (BioGRID) [PMID 21231916, 33957083]; DNAJB1 (BioGRID) [PMID 21231916, 32687490, 33957083, 35271311]; DNAJB11 (BioGRID) [PMID 11584023].
HSPA7 interacts with DNAJB12 (BioGRID) [PMID 33957083]; DNAJB14 (BioGRID) [PMID 32687490, 33957083]; DNAJB2 (BioGRID) [PMID 32687490, 33957083, 33961781]; DNAJB4 (BioGRID) [PMID 21231916, 35148989, 35271311]; DNAJB5 (BioGRID) [PMID 21231916, 33957083]; DNAJB6 (BioGRID) [PMID 21231916, 33957083, 35271311]; DNAJB7 (BioGRID) [PMID 21231916]; DNAJB8 (BioGRID) [PMID 21231916, 33957083]; DNAJC12 (BioGRID) [PMID 33957083]; DNAJC13 (BioGRID) [PMID 33957083, 33961781]; DNAJC16 (BioGRID) [PMID 33957083]; DNAJC5 (BioGRID) [PMID 33957083]; DNAJC5B (BioGRID) [PMID 33957083]; DNAJC7 (BioGRID) [PMID 12853476, 26496610, 32687490, 33957083, 35271311]; DNAJC9 (BioGRID) [PMID 32687490]; DPH1 (BioGRID) [PMID 33961781]; DPH2 (BioGRID) [PMID 33961781]; DPYSL2 (BioGRID) [PMID 32687490, 35831314]; DPYSL4 (BioGRID) [PMID 32687490]; DRC3 (BioGRID) [PMID 33961781]; DSG1 (BioGRID) [PMID 32687490]; DSP (BioGRID) [PMID 32687490, 35831314]; DTYMK (BioGRID) [PMID 32687490]; DUSP6 (BioGRID) [PMID 31980649]; DVL2 (BioGRID) [PMID 32687490, 33961781, 34299191].
HSPA7 interacts with DVL3 (BioGRID) [PMID 32687490]; DYNC1H1 (BioGRID) [PMID 26496610]; DYNC1I2 (BioGRID) [PMID 32687490]; DYRK2 (BioGRID) [PMID 19287380]; ECPAS (BioGRID) [PMID 20682791, 32687490]; ECT2 (BioGRID) [PMID 31586073]; EDF1 (BioGRID) [PMID 32687490]; EDRF1 (BioGRID) [PMID 33957083, 33961781]; EEF1A1 (BioGRID) [PMID 22939629, 32687490, 35831314]; EEF1AKMT3 (BioGRID) [PMID 23349634]; EEF1D (BioGRID) [PMID 32687490]; EEF1G (BioGRID) [PMID 32687490]; EEF2 (BioGRID) [PMID 32687490, 33961781, 35831314]; EFHD2 (BioGRID) [PMID 32687490]; EFTUD2 (BioGRID) [PMID 28515276, 32687490]; EGFR (BioGRID) [PMID 20029029, 24189400, 24658140, 25241761, 25402006, 31980649 and 1 more]; EIF1AX (BioGRID) [PMID 32687490]; EIF3A (BioGRID) [PMID 32687490]; EIF3C (BioGRID) [PMID 32687490]; EIF3E (BioGRID) [PMID 32687490]; EIF3G (BioGRID) [PMID 32687490]; EIF3I (BioGRID) [PMID 32687490]; EIF4A1 (BioGRID) [PMID 32687490]; EIF4A3 (BioGRID) [PMID 23084401]; EIF4B (BioGRID) [PMID 29228324, 32687490].
HSPA7 interacts with EIF4ENIF1 (BioGRID) [PMID 34133714]; EIF4G2 (BioGRID) [PMID 33961781]; EIF4H (BioGRID) [PMID 32687490]; EIF5A (BioGRID) [PMID 32687490]; EIF5B (BioGRID) [PMID 32687490]; EIF6 (BioGRID) [PMID 22863883]; ELAVL1 (BioGRID) [PMID 19322201]; ELF2 (BioGRID) [PMID 33961781]; ELK1 (IntAct/BioGRID) [PMID 31980649]; ELOC (BioGRID) [PMID 32687490, 35831314]; ELP4 (BioGRID) [PMID 33961781]; EMD (BioGRID) [PMID 23443559, 32687490]; EMSY (BioGRID) [PMID 32687490]; ENDOG (BioGRID) [PMID 33961781]; ENO1 (BioGRID) [PMID 32687490]; EPHA1 (BioGRID) [PMID 35384245]; EPHA10 (BioGRID) [PMID 35384245]; EPHA2 (BioGRID) [PMID 32687490, 35384245]; EPHA3 (BioGRID) [PMID 35384245]; EPHA4 (BioGRID) [PMID 35384245]; EPHA5 (BioGRID) [PMID 35384245]; EPHA6 (BioGRID) [PMID 35384245]; EPHA7 (BioGRID) [PMID 35384245]; EPHA8 (BioGRID) [PMID 35384245]; EPHB2 (BioGRID) [PMID 35384245].
HSPA7 interacts with EPHB4 (BioGRID) [PMID 35384245]; EPHB6 (BioGRID) [PMID 35384245]; EPN1 (BioGRID) [PMID 33961781]; EPPK1 (BioGRID) [PMID 32687490]; EPRS1 (BioGRID) [PMID 35831314]; EPS15 (BioGRID) [PMID 19380743, 32687490]; ERBB2 (BioGRID) [PMID 31980649, 35384245]; ERBB3 (BioGRID) [PMID 24189400, 31980649, 35384245]; ERBIN (BioGRID) [PMID 32687490]; ERCC6L (BioGRID) [PMID 33961781]; ERCC8 (BioGRID) [PMID 29531219]; ERH (BioGRID) [PMID 32687490]; ERO1A (BioGRID) [PMID 32687490]; ERRFI1 (BioGRID) [PMID 24189400]; ESR1 (BioGRID) [PMID 27483141]; ESRRB (BioGRID) [PMID 24189400]; ESS2 (BioGRID) [PMID 33961781]; ESYT1 (BioGRID) [PMID 32687490]; ETFA (BioGRID) [PMID 32687490]; EWSR1 (BioGRID) [PMID 29884807]; EXOSC8 (BioGRID) [PMID 32687490]; EZH2 (BioGRID) [PMID 24457600, 36517590]; EZHIP (BioGRID) [PMID 32687490]; EZR (BioGRID) [PMID 29568061, 32687490]; F12 (BioGRID) [PMID 33961781].
HSPA7 interacts with F2RL1 (BioGRID) [PMID 28298427]; FABP5 (BioGRID) [PMID 32687490]; FAF1 (BioGRID) [PMID 23414517, 28443643, 32687490, 33961781, 35704671]; FAM114A2 (BioGRID) [PMID 32687490]; FAM50A (BioGRID) [PMID 32687490]; FAM83F (BioGRID) [PMID 33961781]; FAM98B (BioGRID) [PMID 32687490]; FANCC (BioGRID) [PMID 12397061, 14499622]; FANCD2 (BioGRID) [PMID 31180492]; FASN (BioGRID) [PMID 32687490, 35831314]; FAU (BioGRID) [PMID 32687490]; FBL (BioGRID) [PMID 32687490]; FBP1 (BioGRID) [PMID 32041737]; FBXL15 (BioGRID) [PMID 33961781]; FBXO6 (BioGRID) [PMID 22268729]; FBXW7 (BioGRID) [PMID 33658012]; FCHSD1 (BioGRID) [PMID 19041431]; FCSK (BioGRID) [PMID 33961781]; FEN1 (BioGRID) [PMID 32687490]; FGD5 (BioGRID) [PMID 33762435]; FGFR1 (BioGRID) [PMID 35384245]; FGFR2 (BioGRID) [PMID 35384245]; FGFR3 (BioGRID) [PMID 21487019, 35384245]; FGFR4 (BioGRID) [PMID 35384245]; FHL1 (BioGRID) [PMID 32687490].
HSPA7 interacts with FHL2 (BioGRID) [PMID 32687490]; FKBP4 (BioGRID) [PMID 32687490]; FLCN (BioGRID) [PMID 27353360]; FLNA (BioGRID) [PMID 32687490]; FLNB (BioGRID) [PMID 32687490, 35831314]; FLNC (BioGRID) [PMID 32687490]; FLT1 (BioGRID) [PMID 35384245]; FLT3 (BioGRID) [PMID 35384245]; FLT4 (BioGRID) [PMID 35384245]; FLYWCH2 (BioGRID) [PMID 33961781]; FMNL1 (BioGRID) [PMID 23182705]; FN1 (BioGRID) [PMID 19738201]; FNBP1 (BioGRID) [PMID 19041431]; FNBP1L (BioGRID) [PMID 32687490]; FNBP4 (BioGRID) [PMID 33961781]; FNDC3A (BioGRID) [PMID 32963011]; FNIP1 (BioGRID) [PMID 27353360]; FNIP2 (BioGRID) [PMID 27353360]; FOS (BioGRID) [PMID 20195357]; FOXK1 (BioGRID) [PMID 32687490]; FOXP3 (BioGRID) [PMID 23973223]; FRYL (BioGRID) [PMID 32687490]; FSCN1 (BioGRID) [PMID 33961781]; FUS (BioGRID) [PMID 29884807]; FXR1 (BioGRID) [PMID 32687490].
HSPA7 interacts with FYN (BioGRID) [PMID 31980649]; G3BP1 (BioGRID) [PMID 32687490]; G6PD (BioGRID) [PMID 32687490]; GAB1 (BioGRID) [PMID 31980649]; GABARAP (IntAct) [PMID 20562859]; GABARAPL1 (IntAct) [PMID 20562859]; GABARAPL2 (IntAct) [PMID 20562859]; GABRA1 (BioGRID) [PMID 36030824]; GAK (BioGRID) [PMID 33961781]; GALE (BioGRID) [PMID 32687490]; GAN (BioGRID) [PMID 26460568]; GAPDH (BioGRID) [PMID 32687490, 35831314]; GAPVD1 (BioGRID) [PMID 33961781]; GARS1 (BioGRID) [PMID 32687490, 35831314]; GART (BioGRID) [PMID 35831314]; GATA4 (BioGRID) [PMID 35182466]; GBA1 (BioGRID) [PMID 34644545]; GBF1 (BioGRID) [PMID 32687490]; GCN1 (BioGRID) [PMID 22939629, 32687490]; GDI1 (BioGRID) [PMID 32687490]; GDI2 (BioGRID) [PMID 32687490, 35271311]; GEMIN5 (BioGRID) [PMID 32687490]; GET3 (BioGRID) [PMID 32687490]; GGCT (BioGRID) [PMID 32687490]; GJA1 (BioGRID) [PMID 35391932].
HSPA7 interacts with GJD3 (BioGRID) [PMID 34079125]; GLDC (BioGRID) [PMID 34244482]; GMDS (BioGRID) [PMID 33957083]; GMFB (BioGRID) [PMID 33961781]; GMNN (BioGRID) [PMID 33961781]; GNAI1 (BioGRID) [PMID 32687490]; GNAI2 (BioGRID) [PMID 32687490]; GNAI3 (BioGRID) [PMID 32687490]; GNAO1 (BioGRID) [PMID 32687490]; GNAS (BioGRID) [PMID 32687490]; GNB1 (BioGRID) [PMID 32687490]; GNB2 (BioGRID) [PMID 33961781, 37689310]; GPI (BioGRID) [PMID 32687490]; GPKOW (BioGRID) [PMID 32687490]; GPN1 (BioGRID) [PMID 32687490]; GPR37 (BioGRID) [PMID 12150907]; GPRC5A (BioGRID) [PMID 32687490]; GPRIN1 (BioGRID) [PMID 32687490]; GPS1 (BioGRID) [PMID 32687490]; GRB10 (IntAct/BioGRID) [PMID 31980649]; GRB2 (BioGRID) [PMID 19380743, 31980649]; GRIP1 (BioGRID) [PMID 33961781]; GRIPAP1 (BioGRID) [PMID 32687490]; GRPEL1 (BioGRID) [PMID 32687490]; GSK3B (BioGRID) [PMID 30711629].
HSPA7 interacts with GSPT1 (BioGRID) [PMID 32687490, 35831314]; GSTM3 (BioGRID) [PMID 35831314]; GUCY2D (BioGRID) [PMID 33961781]; H1-0 (IntAct/BioGRID) [PMID 30021884, 32687490]; H1-1 (BioGRID) [PMID 32687490]; H2AC11 (BioGRID) [PMID 32687490]; H2AC13 (BioGRID) [PMID 32687490]; H2AC15 (BioGRID) [PMID 32687490]; H2AC16 (BioGRID) [PMID 32687490]; H2AC17 (BioGRID) [PMID 32687490]; H2AC18 (BioGRID) [PMID 32687490]; H2AC19 (BioGRID) [PMID 32687490]; H2AC4 (BioGRID) [PMID 27248496]; H2AC8 (BioGRID) [PMID 27248496]; H2AX (BioGRID) [PMID 20000738]; H2AZ1 (BioGRID) [PMID 32687490]; H2BC11 (BioGRID) [PMID 32687490]; H2BC18 (IntAct/BioGRID) [PMID 30021884, 32687490]; H2BC21 (IntAct/BioGRID) [PMID 30021884]; H2BC9 (IntAct/BioGRID) [PMID 30021884]; H3-4 (IntAct/BioGRID) [PMID 30021884]; H3-7 (BioGRID) [PMID 30021884]; H3C13 (IntAct/BioGRID) [PMID 29104064, 30021884]; H3C14 (IntAct/BioGRID) [PMID 29104064, 30021884]; H3C15 (IntAct/BioGRID) [PMID 29104064, 30021884].
HSPA7 interacts with H4C1 (IntAct/BioGRID) [PMID 27248496, 30021884, 30804502]; H4C11 (IntAct/BioGRID) [PMID 27248496, 30021884, 30804502]; H4C12 (IntAct/BioGRID) [PMID 27248496, 30021884, 30804502]; H4C13 (IntAct/BioGRID) [PMID 27248496, 30021884, 30804502]; H4C14 (IntAct/BioGRID) [PMID 27248496, 30021884, 30804502]; H4C15 (IntAct/BioGRID) [PMID 27248496, 30021884, 30804502]; H4C16 (IntAct/BioGRID) [PMID 27248496, 30021884, 30804502]; H4C2 (IntAct/BioGRID) [PMID 27248496, 30021884, 30804502]; H4C3 (IntAct/BioGRID) [PMID 27248496, 30021884, 30804502]; H4C4 (IntAct/BioGRID) [PMID 27248496, 30021884, 30804502]; H4C5 (IntAct/BioGRID) [PMID 27248496, 30021884, 30804502]; H4C6 (IntAct/BioGRID) [PMID 27248496, 30021884, 30804502]; H4C8 (IntAct/BioGRID) [PMID 27248496, 30021884, 30804502]; H4C9 (IntAct/BioGRID) [PMID 27248496, 30021884, 30804502]; HADHA (BioGRID) [PMID 32687490]; HAP1 (BioGRID) [PMID 10629618]; HAT1 (BioGRID) [PMID 22863883, 32687490]; HAUS1 (BioGRID) [PMID 23443559, 33961781]; HAUS2 (BioGRID) [PMID 23443559]; HAUS4 (BioGRID) [PMID 33961781]; HCFC1 (BioGRID) [PMID 32687490]; HCK (BioGRID) [PMID 31980649]; HDAC1 (BioGRID) [PMID 31980649, 34709266, 35831314]; HDAC4 (BioGRID) [PMID 27684187]; HDAC5 (BioGRID) [PMID 21081666].
HSPA7 interacts with HDAC6 (BioGRID) [PMID 26643866, 35676659]; HDGF (BioGRID) [PMID 32687490]; HDGFL2 (BioGRID) [PMID 32687490]; HDLBP (BioGRID) [PMID 33961781]; HEATR6 (BioGRID) [PMID 32687490]; HEBP1 (BioGRID) [PMID 32687490]; HEMGN (BioGRID) [PMID 24740910]; HEY1 (BioGRID) [PMID 27129302, 33961781]; HEY2 (BioGRID) [PMID 33961781]; HGS (BioGRID) [PMID 33961781]; HINT1 (BioGRID) [PMID 32687490]; HIP1 (BioGRID) [PMID 32687490]; HIP1R (BioGRID) [PMID 32687490]; HIPK2 (BioGRID) [PMID 27787517]; HIVEP1 (BioGRID) [PMID 21988832]; HMCES (BioGRID) [PMID 33961781]; HMG20A (BioGRID) [PMID 35831314]; HMG20B (BioGRID) [PMID 35831314]; HMGA1 (BioGRID) [PMID 18850631]; HMGCS1 (BioGRID) [PMID 32687490]; HMGN2 (IntAct/BioGRID) [PMID 30021884, 32687490]; HNRNPA1 (BioGRID) [PMID 25324306, 35831314]; HNRNPA2B1 (BioGRID) [PMID 32687490, 35271311, 35831314]; HNRNPAB (BioGRID) [PMID 35831314]; HNRNPC (BioGRID) [PMID 35831314].
HSPA7 interacts with HNRNPD (BioGRID) [PMID 35831314]; HNRNPDL (BioGRID) [PMID 32687490]; HNRNPF (BioGRID) [PMID 35831314]; HNRNPL (BioGRID) [PMID 35831314]; HNRNPM (BioGRID) [PMID 32687490]; HNRNPR (BioGRID) [PMID 35831314]; HNRNPU (BioGRID) [PMID 32687490, 35831314]; HNRNPUL1 (BioGRID) [PMID 32687490]; HSD17B10 (BioGRID) [PMID 32687490]; HSD17B11 (BioGRID) [PMID 32687490]; HSF1 (BioGRID) [PMID 9499401, 9699716, 21784850, 33961781, 35831314, 36339263]; HSF2 (BioGRID) [PMID 33961781]; HSP90AA1 (BioGRID) [PMID 11413142, 12093808, 12853476, 16263121, 19875381, 21360678 and 2 more]; HSP90AB1 (BioGRID) [PMID 16263121, 22939629, 32687490]; HSPA1L (BioGRID) [PMID 22939629, 32687490, 33957083, 33961781]; HSPA2 (BioGRID) [PMID 22939629, 33957083, 33961781]; HSPA4 (BioGRID) [PMID 32687490, 33957083, 35271311]; HSPA5 (BioGRID) [PMID 22863883, 22939629, 26496610, 32687490, 35831314]; HSPA6 (BioGRID) [PMID 22863883, 22939629, 33957083, 35831314]; HSPA8 (BioGRID) [PMID 22863883, 22939629, 25864199, 27684187, 32687490, 35831314]; HSPA9 (BioGRID) [PMID 32687490, 35831314]; HSPB1 (BioGRID) [PMID 35831314]; HSPBP1 (BIND/BioGRID) [PMID 15694338, 16713569, 26264872, 33957083, 33961781, 35271311]; HSPD1 (BioGRID) [PMID 22939629, 35831314]; HSPE1 (BioGRID) [PMID 32687490].
HSPA7 interacts with HSPH1 (BioGRID) [PMID 32687490, 35271311]; HTT (BioGRID) [PMID 25959826]; HUWE1 (BioGRID) [PMID 32687490]; HYOU1 (BioGRID) [PMID 32687490]; HYPK (BioGRID) [PMID 23272104]; IARS1 (BioGRID) [PMID 32687490, 35831314]; IARS2 (BioGRID) [PMID 32687490]; ID2 (BioGRID) [PMID 26735018]; IDH1 (BioGRID) [PMID 32687490]; IDH3A (BioGRID) [PMID 32687490]; IFI16 (BioGRID) [PMID 31665637]; IFT74 (BioGRID) [PMID 32687490]; IGBP1 (BioGRID) [PMID 32687490]; IGF1R (BioGRID) [PMID 35384245]; IGF2BP2 (BioGRID) [PMID 32687490]; IKBKG (BioGRID) [PMID 11877453]; ILDR1 (BioGRID) [PMID 33961781]; ILF2 (BioGRID) [PMID 20808282, 35831314]; ILF3 (BioGRID) [PMID 35831314]; ILK (BioGRID) [PMID 32687490]; ILKAP (BioGRID) [PMID 32687490]; ILRUN (BioGRID) [PMID 33961781]; IMPDH2 (BioGRID) [PMID 34079125]; INF2 (BioGRID) [PMID 32687490, 33961781]; INKA2 (BioGRID) [PMID 31081062].
HSPA7 interacts with INO80 (BioGRID) [PMID 33658435]; INPPL1 (BioGRID) [PMID 19380743]; INS (BioGRID) [PMID 29764935]; INSIG1 (BioGRID) [PMID 32322062]; INSIG2 (BioGRID) [PMID 19815544, 32322062]; INSR (BioGRID) [PMID 35384245]; INSRR (BioGRID) [PMID 35384245]; IPO8 (BioGRID) [PMID 32687490]; IRF1 (BioGRID) [PMID 23729439]; IRF2BP1 (BioGRID) [PMID 33961781]; IRF2BP2 (BioGRID) [PMID 33961781]; IRF2BPL (BioGRID) [PMID 32687490]; ISG15 (BioGRID) [PMID 16009940, 33024031]; IST1 (BioGRID) [PMID 32687490]; ITCH (BioGRID) [PMID 32687490]; ITFG1 (BioGRID) [PMID 25437307]; ITGA4 (BioGRID) [PMID 22623428]; ITGA6 (BioGRID) [PMID 32687490]; ITGAM (BioGRID) [PMID 32687490]; ITGB1 (BioGRID) [PMID 32687490]; IVD (BioGRID) [PMID 32687490]; JPT1 (BioGRID) [PMID 32687490]; JPT2 (BioGRID) [PMID 32687490]; JUP (BioGRID) [PMID 32687490]; KARS1 (BioGRID) [PMID 32687490, 35831314].
HSPA7 interacts with KAT6A (BioGRID) [PMID 36180891]; KATNA1 (BioGRID) [PMID 23904609]; KBTBD4 (BioGRID) [PMID 33417871]; KCNH2 (BioGRID) [PMID 27998983]; KCTD10 (BioGRID) [PMID 31280863]; KCTD15 (BioGRID) [PMID 33961781]; KCTD9 (BioGRID) [PMID 36055981]; KDM1A (BioGRID) [PMID 16140033, 34079125, 34709266, 35831314]; KDR (BioGRID) [PMID 35384245]; KHSRP (BioGRID) [PMID 32687490]; KIAA1143 (BioGRID) [PMID 32687490]; KIAA1549 (BioGRID) [PMID 17979178, 27684187, 31980649]; KIAA1671 (BioGRID) [PMID 33961781]; KIF11 (BioGRID) [PMID 33961781]; KIF14 (BioGRID) [PMID 31586073]; KIF20A (BioGRID) [PMID 31586073]; KIF21A (BioGRID) [PMID 32687490]; KIF23 (BioGRID) [PMID 31586073, 32687490]; KIF5B (BioGRID) [PMID 32687490, 35831314]; KLC1 (BioGRID) [PMID 35831314]; KLHL34 (BioGRID) [PMID 28514442, 33961781]; KMO (IntAct/BioGRID) [PMID 28514442, 33961781]; KNL1 (BioGRID) [PMID 32687490, 33961781]; KNSTRN (BioGRID) [PMID 24718257]; KPLCE (BioGRID) [PMID 32687490].
HSPA7 interacts with KPRP (BioGRID) [PMID 32687490]; KRT18 (BioGRID) [PMID 32687490]; KRT78 (BioGRID) [PMID 32687490]; KRTAP13-3 (BioGRID) [PMID 33961781]; KTN1 (BioGRID) [PMID 32687490]; LAMC1 (BioGRID) [PMID 32687490]; LAMP1 (BioGRID) [PMID 32687490]; LAMP2 (BioGRID) [PMID 32687490]; LAMTOR1 (BioGRID) [PMID 34079125]; LARP7 (BioGRID) [PMID 26725010, 29845934]; LARS1 (BioGRID) [PMID 35831314]; LASP1 (BioGRID) [PMID 32687490, 33961781]; LCK (BioGRID) [PMID 31980649, 34079125]; LDB3 (BioGRID) [PMID 26186194, 28514442, 33961781]; LDHA (BioGRID) [PMID 32687490]; LGALS1 (BioGRID) [PMID 32687490]; LGALS3BP (BioGRID) [PMID 23443559]; LHPP (BioGRID) [PMID 33948363]; LIG1 (BioGRID) [PMID 33961781]; LIMA1 (BioGRID) [PMID 32687490]; LIMD1 (BioGRID) [PMID 33961781]; LIME1 (BioGRID) [PMID 33961781]; LIN54 (BioGRID) [PMID 32687490]; LMAN1 (BioGRID) [PMID 22337587]; LMNB1 (BioGRID) [PMID 32687490].
HSPA7 interacts with LMTK2 (BioGRID) [PMID 35384245]; LMTK3 (BioGRID) [PMID 35384245]; LNPK (BioGRID) [PMID 34079125]; LOXL4 (BioGRID) [PMID 33961781]; LPCAT1 (BioGRID) [PMID 32687490]; LPP (BioGRID) [PMID 32687490]; LRCH2 (BioGRID) [PMID 33961781]; LRPPRC (BioGRID) [PMID 32687490]; LRRC28 (BioGRID) [PMID 26186194]; LRRC40 (BioGRID) [PMID 33961781]; LRRC47 (BioGRID) [PMID 32687490]; LRRC8E (BioGRID) [PMID 33961781]; LRRK2 (BioGRID) [PMID 29519959, 31046837]; LTK (BioGRID) [PMID 35384245]; LUZP1 (BioGRID) [PMID 33961781]; LYPLA2 (BioGRID) [PMID 32687490]; M6PR (BioGRID) [PMID 32687490]; MACROH2A1 (BioGRID) [PMID 32687490]; MAD1L1 (BioGRID) [PMID 33961781]; MAD2L1 (BioGRID) [PMID 32687490]; MAGEA3 (BioGRID) [PMID 31267705]; MAGEA4 (BioGRID) [PMID 32687490]; MAGED1 (BioGRID) [PMID 32687490]; MAGED2 (BioGRID) [PMID 32687490]; MAGOH (BioGRID) [PMID 23084401].
HSPA7 interacts with MANF (BioGRID) [PMID 32687490]; MAP1A (BioGRID) [PMID 33961781]; MAP1B (BioGRID) [PMID 32687490, 35777956]; MAP1LC3A (IntAct/BioGRID) [PMID 20562859, 22963397]; MAP1LC3B (IntAct) [PMID 20562859]; MAP2K1 (BioGRID) [PMID 17979178]; MAP2K2 (BioGRID) [PMID 31980649, 33961781]; MAP2K3 (BioGRID) [PMID 31980649]; MAP2K5 (IntAct/BioGRID) [PMID 31980649]; MAP3K13 (BioGRID) [PMID 36736316]; MAP3K14 (IntAct/BioGRID) [PMID 31980649]; MAP3K20 (BioGRID) [PMID 33961781]; MAP3K21 (BioGRID) [PMID 28757353]; MAP3K5 (BioGRID) [PMID 12391142]; MAP3K7 (BioGRID) [PMID 33961781]; MAP4 (BioGRID) [PMID 32687490, 35831314]; MAP4K3 (BioGRID) [PMID 36736316]; MAP4K5 (BioGRID) [PMID 36736316]; MAPK1 (BioGRID) [PMID 32687490]; MAPK14 (BioGRID) [PMID 31980649]; MAPK3 (IntAct/BioGRID) [PMID 31980649]; MAPK7 (BioGRID) [PMID 31980649]; MAPK8IP2 (BioGRID) [PMID 25814554]; MAPKAPK2 (BioGRID) [PMID 30021884]; MAPRE1 (BioGRID) [PMID 24552808].